microRNA set: Epb41
Species: Mus musculus
Database: miEAA, miRTarBase mature

microRNAs (3):
- mmu-miR-1954
- mmu-miR-883a-3p
- mmu-miR-883b-3p
